congenital dyserythropoietic anemia type 2
Homo sapiens, GenCC gene-disease validity submissions

Identifier: MONDO:0009134

Genes (1):
- SEC23B (SEC23 homolog B, COPII component): definitive (autosomal recessive, ClinGen) PMID:19561605 PMID:19621418; strong (autosomal recessive, Labcorp Genetics (formerly Invitae)) PMID:19561605 PMID:20015893; strong (autosomal recessive, Laboratory for Molecular Medicine); supportive (autosomal recessive, Orphanet); 2 more
